# ABHD12

Organism: Homo sapiens
Source: Harmonizome dataset Pathway Commons Protein-Protein Interactions
Set type: interacting protein
Association: protein-protein associations from low-throughput or high-throughput protein-protein interaction data
Measurement: association by data aggregation

abhydrolase domain containing 12. This gene encodes an enzyme that catalyzes the hydrolysis of 2-arachidonoyl glycerol (2-AG), the main endocannabinoid lipid transmitter that acts on cannabinoid receptors, CB1 and CB2. The endocannabinoid system is involved in a wide range of physiological processes, including neurotransmission, mood, appetite, pain appreciation, addiction behavior, and inflammation. Mutations in this gene are associated with the neurodegenerative disease, PHARC (polyneuropathy, hearing loss, ataxia, retinitis pigmentosa, and cataract), resulting from an inborn error of endocannabinoid metabolism. Alternatively spliced transcript variants encoding different isoforms have been noted for this gene.[provided by RefSeq, Jan 2011] (NCBI Entrez Gene Database, 26090)

Genes (306):
ACOT8, ACTB, AFG3L2, AIFM1, ALG1, ALYREF, ARCN1, ARL8A, ASPH, ATP1A1, ATP1B3, ATP2A2, ATP5F1A, ATP5F1C, ATP5F1D, ATP5MF, ATP5MG, ATP5MK, ATP5PB, ATP5PD, ATP5PF, ATP5PO, ATXN10, ATXN2L, AUP1,
AURKB, BAG2, BAX, BCAP31, BSG, BZW1, C1QBP, C3, CALM1, CANX, CCDC124, CCDC47, CCDC85C, CCT2, CCT5, CCT7, CDIPT, CEPT1, CHCHD3, CHCHD6, CHP1, CLPB, CLPP, CLPX, CLTA,
COX17, COX4I1, COX5A, COX6C, COXFA4, CPT2, CSE1L, CYB5B, CYB5R3, DAD1, DHCR7, DHRS7, DHRS7B, DNAJA1, DNAJA2, DNAJA4, DNAJC11, DNAJC7, DPM1, ECPAS, EEF1B2, EEF1G, EEF2, EIF2S1, EIF4A1,
ELOB, ELOC, EMD, EPHX1, EPRS1, ERLIN2, ESYT2, FAM162A, FAM186B, FANCD2, FANCI, FKBP8, GCN1, GID8, GIGYF1, GNB3, GTF3C3, GTF3C5, HACD3, HADHA, HADHB, HM13, HNRNPD, HNRNPDL, HNRNPK,
HNRNPM, HSD17B12, HSP90AA1, HSP90AB1, HSPA6, HSPBP1, IARS1, IMMT, IMPDH2, IRAK1, IRS4, KPNA2, KPNB1, KRTCAP2, LAMP1, LETM1, LMAN1, LMAN2, LRPPRC, LYPLAL1, M6PR, MAD2L1, MAIP1, MARS1, MLF2,
MLLT11, MMS19, MTA2, NAP1L1, NDUFA13, NDUFA5, NDUFA8, NDUFAF3, NDUFAF4, NDUFS3, NDUFS7, NEDD8, NIPSNAP1, NOMO3, NUCLEOLIN, NUP205, OSBPL8, PABPC1, PARP1, PCBP1, PCBP2, PCNA, PCYOX1, PGRMC1, PGRMC2,
PHB1, PHB2, PHGDH, PNKD, POLDIP2, POLR2H, PPP2CB, PPP2R1A, PPP2R1B, PPP2R5C, PPP6C, PRKDC, PSMD2, PSMD6, PTRH2, RAB10, RAB11A, RAB14, RAB1B, RAB21, RAB5C, RAB6A, RAB7A, RAD23A, RANBP1,
RANBP9, RBBP4, RCN2, RFT1, RPL12, RPL13, RPL15, RPL17, RPL18, RPL19, RPL21, RPL22, RPL23, RPL23A, RPL26, RPL27, RPL29, RPL3, RPL35, RPL36, RPL4, RPL5, RPL6, RPL7, RPL8,
RPLP1, RPLP2, RPN1, RPN2, RPS14, RPS27, RPS28, RPS3A, RPS4X, RPS6, RPSA, RUVBL1, RUVBL2, SACM1L, SCAMP3, SCO2, SDF4, SDHA, SEC22B, SEC61A1, SEC61B, SERBP1, SFXN1, SKP1, SLC16A1,
SLC1A5, SLC25A1, SLC25A10, SLC25A11, SLC25A12, SLC25A13, SLC25A18, SLC25A3, SLC25A4, SLC25A5, SLC25A6, SLC37A4, SLC3A2, SMC4, SNRPF, SPTLC1, SRPRB, SRSF2, SSR1, SSR3, SSR4, ST13, STAT2, STAT3, STIP1,
STOML2, STUB1, SUMO1, SV2A, SYNGR1, SYNJ2BP, TAGLN2, TARS2, TECR, TFRC, TIMM10, TIMM23, TIMM50, TM9SF2, TMED10, TMED2, TMEM109, TMEM205, TMEM33, TMX1, TNPO2, TNPO3, TNS2, TOMM22, TOMM70,
TRIM28, TTC1, TUBB, TUBB2A, TUBB3, TUBB4A, TUBB4B, TUBB6, TXN, UBC, UBE2C, UFL1, UQCRC1, UQCRC2, USP7, VAMP3, VAPA, VAT1, VDAC1, VDAC2, VIM, XPO1, XPO5, XPOT, XRCC5,
YBX1, YWHAB, YWHAE, YWHAZ, ZMPSTE24, ZNG1F

Link: http://www.ncbi.nlm.nih.gov/gene/26090
